Organism: Homo sapiens
Source: Probes & Drugs

Targets (70):
- AAK1 (AP2 associated kinase 1): inhibitor; biochemical pActivity 5.9
- ALK (ALK receptor tyrosine kinase): biochemical pActivity 6.1
- AURKA (aurora kinase A): biochemical pActivity 6.6
- AURKB (aurora kinase B): biochemical pActivity 6.9
- BLK (BLK proto-oncogene, Src family tyrosine kinase): biochemical pActivity 6.4
- BMP2K (BMP2 inducible kinase): inhibitor; biochemical pActivity 6.22
- BRSK1 (BR serine/threonine kinase 1): biochemical pActivity 5.3
- CAMK2D (calcium/calmodulin dependent protein kinase II delta): biochemical pActivity 5.4
- CAMK2G (calcium/calmodulin dependent protein kinase II gamma): biochemical pActivity 5.4
- CDK1 (cyclin dependent kinase 1): biochemical pActivity 5.2
- CDK2 (cyclin dependent kinase 2): biochemical pActivity 5.1
- CDK5 (cyclin dependent kinase 5): biochemical pActivity 5.0
- CHEK2 (checkpoint kinase 2): biochemical pActivity 6.2
- CLK2 (CDC like kinase 2): biochemical pActivity 6.4
- CLK4 (CDC like kinase 4): biochemical pActivity 6.8
- CSNK1A1 (casein kinase 1 alpha 1): biochemical pActivity 5.8
- CSNK1D (casein kinase 1 delta): biochemical pActivity 6.9
- CSNK2A1 (casein kinase 2 alpha 1): biochemical pActivity 5.9
- DYRK1A (dual specificity tyrosine phosphorylation regulated kinase 1A): biochemical pActivity 5.6
- FER (FER tyrosine kinase): biochemical pActivity 5.9
- FFP: biochemical pActivity 4.7
- FGFR1 (fibroblast growth factor receptor 1): biochemical pActivity 5.3
- FLT4 (fms related receptor tyrosine kinase 4): biochemical pActivity 6.4
- FRK (fyn related Src family tyrosine kinase): biochemical pActivity 6.1
- GSK3B (glycogen synthase kinase 3 beta): biochemical pActivity 5.7
- HIPK2 (homeodomain interacting protein kinase 2): biochemical pActivity 5.6
- HIPK4 (homeodomain interacting protein kinase 4): biochemical pActivity 5.6
- IGF1R (insulin like growth factor 1 receptor): biochemical pActivity 5.9
- INSR (insulin receptor): biochemical pActivity 5.6
- IRAK1 (interleukin 1 receptor associated kinase 1): biochemical pActivity 5.8
- IRAK4 (interleukin 1 receptor associated kinase 4): biochemical pActivity 6.8
- ITK (IL2 inducible T cell kinase): biochemical pActivity 6.7
- JAK1 (Janus kinase 1): inhibitor; biochemical pActivity 5.9
- KDR (kinase insert domain receptor): biochemical pActivity 6.6
- KMT2A (lysine methyltransferase 2A): biochemical pActivity 4.62
- LCK (LCK proto-oncogene, Src family tyrosine kinase): biochemical pActivity 6.4
- LYN (LYN proto-oncogene, Src family tyrosine kinase): biochemical pActivity 7.8
- MAP3K20 (mitogen-activated protein kinase kinase kinase 20): biochemical pActivity 5.2
- MAP4K2 (mitogen-activated protein kinase kinase kinase kinase 2): biochemical pActivity 6.3
- MAP4K4 (mitogen-activated protein kinase kinase kinase kinase 4): biochemical pActivity 6.5
- MAP4K5 (mitogen-activated protein kinase kinase kinase kinase 5): biochemical pActivity 6.7
- MAPK9 (mitogen-activated protein kinase 9): biochemical pActivity 5.9
- MAPT (microtubule associated protein tau): biochemical pActivity 4.75
- MARK2 (microtubule affinity regulating kinase 2): biochemical pActivity 5.8
- MARK3 (microtubule affinity regulating kinase 3): biochemical pActivity 5.9
- MEN1 (menin 1): biochemical pActivity 4.62
- MINK1 (misshapen like kinase 1): biochemical pActivity 6.1
- NEK2 (NIMA related kinase 2): biochemical pActivity 5.3
- NEK4 (NIMA related kinase 4): biochemical pActivity 5.2
- NTRK1 (neurotrophic receptor tyrosine kinase 1): biochemical pActivity 6.5
- NTRK2 (neurotrophic receptor tyrosine kinase 2): biochemical pActivity 6.1
- NTRK3 (neurotrophic receptor tyrosine kinase 3): biochemical pActivity 7.6
- PHKG2 (phosphorylase kinase catalytic subunit gamma 2): biochemical pActivity 5.6
- PIM1 (Pim-1 proto-oncogene, serine/threonine kinase): biochemical pActivity 6.2
- PIM3 (Pim-3 proto-oncogene, serine/threonine kinase): biochemical pActivity 5.6
- PKN2 (protein kinase N2): biochemical pActivity 5.6
- PRKAA1 (protein kinase AMP-activated catalytic subunit alpha 1): biochemical pActivity 5.8
- PRKD2 (protein kinase D2): biochemical pActivity 5.3
- PRKD3 (protein kinase D3): biochemical pActivity 5.8
- RET (ret proto-oncogene): biochemical pActivity 7.3
- ROCK1 (Rho associated coiled-coil containing protein kinase 1): biochemical pActivity 5.9
- ROCK2 (Rho associated coiled-coil containing protein kinase 2): biochemical pActivity 5.8
- RPS6KA3 (ribosomal protein S6 kinase A3): biochemical pActivity 5.5
- RPS6KB1 (ribosomal protein S6 kinase B1): biochemical pActivity 5.6
- SGK2 (serum/glucocorticoid regulated kinase 2): biochemical pActivity 5.6
- SLK (STE20 like kinase): biochemical pActivity 6.0
- SRC (SRC proto-oncogene, non-receptor tyrosine kinase): biochemical pActivity 6.3
- STK17A (serine/threonine kinase 17a): biochemical pActivity 6.9
- STK3 (serine/threonine kinase 3): biochemical pActivity 6.5
- SYK (spleen associated tyrosine kinase): biochemical pActivity 6.3

Compound: GW 441756
